SALL2 (spalt like transcription factor 2)
Homo sapiens, ChEA3 tissue library, muscle

Content: genes co-expressed with the factor in samples of this tissue

Co-expressed genes (299):
MACROH2A2, MEX3A, VANGL2, ZMYM3, HIC2, SOX12, TGIF2, DCAF7, IGF2BP1, NIPSNAP1, SMO, DLG3, PBX2, NINL, PTPRD, ZCCHC3, FGD1, ISYNA1, ADGRL1, NONO, DIPK1B, LRFN1, ZC4H2, EZR, TRIM24,
SINHCAF, GATA4, DNAJC6, PRKCZ, PHC1, MGAT3, MARCKSL1, KDM1A, BCL9, CPSF1, NLGN3, SPMIP4, GATA5, CBX2, ZNF48, HNRNPUL1, SSBP3, ARID3B, SMARCC1, SYNGAP1, QPRT, KNDC1, IGSF3, WASF1, CHD4,
ATP1A1, PHF21B, ATXN7L3B, ACVR1B, FBXL19, TRIM28, CCNJL, EFNB3, PTH1R, ZBTB12, NISCH, STK26, KDM5B, AKIRIN1, ARHGAP42, DSG2, EHMT2, ARID3A, SLC25A6, SPSB4, NOL4L, SIX5, PURG, RNF44, DNMT3B,
SORD, DCAKD, MYCN, NME4, KHDRBS1, PAK4, WDR6, ELAVL1, EPOR, YWHAZ, ETNK2, WLS, MTA1, FGFR3, KCNMB4, ANP32A, DVL2, C1orf226, SPINDOC, ELFN1, EFNA4, CYFIP2, GNAS, HDAC2, SMARCB1,
FOXP4, ZNF467, ZNF711, ARID1A, PYGO2, IGF2BP3, LINGO1, SRC, HNRNPA0, HMGN1, CERS4, CMTM4, CAMSAP3, CGNL1, LLGL1, RPS6KA1, SPPL3, SGPL1, SEPTIN3, SALL1, PATZ1, TMEM51, JPH3, RIMS3, ADGRB2,
STRN4, PLEKHA8, SREBF2, JADE3, SMARCE1, CXXC4, SMIM1, SMARCA1, ARL5B, BMF, LDHB, UNC119, TEAD2, KCTD15, KIF26B, BEX4, POGK, PLPPR3, IGF2BP2, TMEFF1, MACROH2A1, GRIP1, FAM169A, PCYT1B, FAM241B,
EPB41L3, LPAR2, PRRC2B, CLTRN, TDRP, NYNRIN, PKP2, MDK, SHROOM2, CTTNBP2, SETD5, CDH3, HCN4, DSC2, HAPLN4, RND2, CTPS2, HOOK1, SMAD6, DHRS13, ASXL3, FBN2, NHSL3, PJA1, FIGNL2,
RPL5, TRIM27, SHC2, USP11, ZNF618, MIR1915HG, SMARCA4, ISL1, ETV1, CIMAP3, PRMT6, TMEM125, PAFAH1B3, RBPMS, BAMBI, TMEM185A, USP51, PBX3, CCDC183, RCOR2, ZFP36L1, UGT3A2, MDFI, SPIN4, NSUN7,
AGBL5, LRATD2, SMARCD1, SMIM10L2A, PCDH7, PLEKHG4B, ITM2C, MEIS3P2, RBM15B, BCORL1, COQ8B, ROR2, TBX20, MAGED2, AL034550.1, BIK, FZD2, MPP2, RMI2, BRSK1, GATA6, TEAD3, NRSN2, EPHB3, TCF3,
NAT14, HAND1, SOX4, LEF1, SEPTIN8, EFNA2, CDC42BPG, RASL11B, UNC5C, ADNP2, NT5C3B, RHPN2, PHF13, HMGB3, COL18A1, PITPNA, COL4A6, PRXL2B, RBPMS2, WDR86, SF3B2, PRRC2A, OPRL1, C20orf96, PNMA3,
SPTBN2, LDB1, MTA3, MYRF, DAB1, PPP1R13B, SLC25A5, ARMCX6, GCK, WEE1, ERBB2, GOLGA2P7, DSP, HNRNPK, ZNF608, EMILIN2, BMP7, FGF18, TUB, ARHGAP39, RYBP, CCDC8, ERF, TRIM71, ISOC1,
H3-3A, ATXN2L, CDH2, GPR162, RCC2, CRB2, HNRNPA1, NELFA, FRMD4B, VGLL4, CYTH2, F11R, ZNF664, MSH6, PLD3, FGF10, PNMA8A, LAPTM4B, ZBTB5, MSX2, PCDHAC2, CACFD1, KCNIP4, PHF6
